protein carrier activity
Homo sapiens, Gene Ontology annotations

Directly binding to a protein and delivering it either to an acceptor molecule or to a specific location.

Identifier: GO:0140597
Synonyms: protein carrier chaperone
Parent terms: is a molecular carrier activity
Child terms with annotated genes: membrane insertase activity (15); unfolded protein holdase activity (12); membrane protein dislocase activity (4); histone chaperone activity (17)
Aspect: molecular function
Evidence codes: IBA biological aspect of ancestor; IDA direct assay; IEA electronic annotation; IMP mutant phenotype; ISS sequence or structural similarity; TAS traceable author statement

Genes annotated directly (28):
- GPIHBP1 (glycosylphosphatidylinositol anchored high density lipoprotein binding protein 1): enables, ISS PMID:20620994
- PDCD2 (programmed cell death 2): enables, IMP (has input RPS2) PMID:33245768
- GPR45 (G protein-coupled receptor 45): enables, ISS; IEA
- IFT140 (intraflagellar transport 140): contributes to, IDA (part of intraciliary anterograde transport; part of protein localization to non-motile cilium; has input GPR161; directly positively regulates G protein-coupled receptor activity) PMID:20889716; IDA PMID:36775821
- BSG (basigin (Ok blood group)): enables, IDA (has input XKR8; part of protein localization to plasma membrane) PMID:27503893; IDA (has input XKR8; part of protein localization to plasma membrane) PMID:34625749
- CNTFR (ciliary neurotrophic factor receptor): enables, IDA (part of cytokine-mediated signaling pathway; occurs in extracellular region; has input CLCF1; directly positively regulates cytokine activity) PMID:11285233; IDA (occurs in extracellular region; has input CNTF; directly positively regulates cytokine activity) PMID:31932351; IDA (part of ciliary neurotrophic factor-mediated signaling pathway; has input CNTF; directly positively regulates cytokine activity) PMID:7681218
- GAS1 (growth arrest specific 1): enables, IDA (has input SHH; part of positive regulation of smoothened signaling pathway) PMID:35231446; IEA
- GET3 (guided entry of tail-anchored proteins factor 3, ATPase): enables, IDA PMID:23610396
- IFT27 (intraflagellar transport 27): contributes to, IDA (part of intraciliary retrograde transport; part of negative regulation of protein localization to ciliary membrane; has input GPR161) PMID:40384633
- CRLF1 (cytokine receptor like factor 1): enables, IDA PMID:10966616
- CDON (cell adhesion associated, oncogene regulated): enables, ISS; IEA
- SCUBE2 (signal peptide, CUB domain and EGF like domain containing 2): enables, IDA (has input SHH; part of positive regulation of smoothened signaling pathway; occurs in extracellular region) PMID:19480626; IDA (has input SHH; part of positive regulation of smoothened signaling pathway) PMID:22677548; IDA (has input SHH; part of positive regulation of smoothened signaling pathway) PMID:22902404; IDA (has input SHH; part of positive regulation of smoothened signaling pathway) PMID:35231446; 1 more
- DUSP16 (dual specificity phosphatase 16): enables, IDA (has input MAPK8) PMID:11489891
- WDR35 (WD repeat domain 35): contributes to, IDA (part of intraciliary anterograde transport; part of protein localization to non-motile cilium; has input GPR161; directly positively regulates G protein-coupled receptor activity) PMID:20889716; IDA PMID:36775821
- WRAP53 (WD repeat containing antisense to TP53): enables, IMP (causally upstream of positive regulation of telomere maintenance via telomerase; has input telomerase holoenzyme complex) PMID:25467444
- PEX5 (peroxisomal biogenesis factor 5): enables, IDA PMID:11546814; IDA PMID:16314507; IDA PMID:17157249; IDA (has input CAT) PMID:21976670; 8 more
- PEX19 (peroxisomal biogenesis factor 19): enables, IDA PMID:11402059; IDA PMID:14709540
- IFT122 (intraflagellar transport 122): contributes to, IDA (part of intraciliary anterograde transport; part of protein localization to non-motile cilium; has input GPR161; directly positively regulates G protein-coupled receptor activity) PMID:20889716; IDA PMID:36775821
- BAG3 (BAG cochaperone 3): enables, TAS PMID:21681022
- OXT (oxytocin/neurophysin I prepropeptide): enables, ISS (part of hormone transport; occurs in secretory granule; has input OXT; directly positively regulates neurohypophyseal hormone activity)
- WDR19 (WD repeat domain 19): contributes to, IDA (part of intraciliary anterograde transport; part of protein localization to non-motile cilium; has input GPR161; directly positively regulates G protein-coupled receptor activity) PMID:20889716; IDA PMID:36775821
- BOC (BOC cell adhesion associated, oncogene regulated): enables, ISS
- ANKRD13C (ankyrin repeat domain 13C): enables, IDA (has input PTGDR; part of protein targeting to membrane; has input PTGDR2) PMID:20959461; IBA
- AVP (arginine vasopressin): enables, ISS (part of hormone transport; occurs in secretory granule; has input AVP; directly positively regulates hormone activity)
- GET4 (guided entry of tail-anchored proteins factor 4): enables, IMP (has input BAG6) PMID:21636303; IBA
- WFS1 (wolframin ER transmembrane glycoprotein): enables, IDA (has input ATF6; part of negative regulation of ATF6-mediated unfolded protein response) PMID:20160352
- CLU (clusterin): enables, IDA (has input APP; part of protein targeting to lysosome involved in chaperone-mediated autophagy) PMID:9228033
- BAG6 (BAG cochaperone 6): enables, IDA (part of ERAD pathway) PMID:21636303

Genes annotated directly: enables, IEA (4):
- NUP98 (nucleoporin 98 and 96 precursor)
- NUP58 (nucleoporin 58)
- NUP214 (nucleoporin 214)
- STX1A (syntaxin 1A)

Complexes and other annotated entities (1):
- BAT3 complex: enables, IDA PMID:20676083

Further genes annotated to more specific terms (48):
SMARCAD1, EMC2, VBP1, DAXX, OXA1L, ASF1A, ANP32E, TIMM10B, NAP1L1, EMC3, MYD88, EMC7, EMC6, IPO9, ATAD1, HIRIP3, TIMM10, DNAJB11, PFDN6, MTCH1, EMC8, JDP2, EMC4, EMC1, AIP,
PFDN4, PTMA, TIMM22, COX18, PFDN1, CHAF1A, ATP13A1, MTCH2, PEX6, APLF, PFDN5, SPTY2D1, PRDM12, ASF1B, TTC1, VPS72, TIMM9, EMC10, SUPT16H, PFDN2, EMC9, MMGT1, PEX1
